Gene list: Porokeratosis
Species: Homo sapiens
Database: Harmonizome dataset DisGeNET Gene-Disease Associations
Description: Xref MGI. (Human Disease Ontology, DOID_3805)
Link: https://www.disgenet.org/browser/0/1/0/C0949506
Set type: disease
Association: gene-disease associations curated from genetic association studies
Measurement: genetic association by data aggregation from genome-wide association and other genetic association studies

Genes (15):
ACTB, ARPC3, CMKLR1, EMILIN2, FDPS, GGPS1, GJB2, MVD, MVK, PMVK, SART3, SLC17A9, SSH1, TP53, WSCD2
